Organism: Homo sapiens
Source: Harmonizome dataset DISEASES Experimental Gene-Disease Association Evidence Scores 2025
Set type: disease
Association: gene-disease associations by integrating evidence from experimental studies
Measurement: genetic association by data aggregation from genome-wide association and other genetic association studies

Genes (10):
- HLA-DQA1 (major histocompatibility complex, class II, DQ alpha 1)
- HLA-DRB1 (major histocompatibility complex, class II, DR beta 1)
- GGT6 (gamma-glutamyltransferase 6)
- ALOX15 (arachidonate 15-lipoxygenase)
- MED11 (mediator complex subunit 11)
- SPNS2 (SPNS lysolipid transporter 2, sphingosine-1-phosphate)
- PELP1 (proline, glutamate and leucine rich protein 1)
- ARRB2 (arrestin beta 2)
- MYBBP1A (MYB binding protein 1a)
- SMTNL2 (smoothelin like 2)

Set: Sinusitis
A paranasal sinus disease involving inflammation of the paranasal sinuses resulting from bacterial, fungal, viral infection, allergic or autoimmune issues. Symptoms can include fever, weakness, fatigue, cough and congestion. There may also be mucus drainage in the back of the throat, called postnasal drip. (Human Disease Ontology, DOID_0050127)
